MP_MULTIFOCAL_HEPATIC_NECROSIS
Mus musculus, MSigDB 2026.2.Mm, Mammalian Phenotype Ontology

morphological changes resulting from multiple localized areas of pathological death of liver tissue; usually due to irreversible damage

Exact source: MP:0001655

Members (10):
Aga, Foxp3, Tgfb1, Stat1, Clca2, Ikzf1, Unc93b1, Ccr2, Sptb, Il22
